Porcine enterovirus 9: curated Gene Ontology annotations
Source: UniProt-GOA
Evidence codes: ISS sequence or structural similarity

positive stranded viral RNA replication (biological process, GO:0039690)
- O41174 (Genome polyprotein): involved in, ISS

symbiont-mediated activation of host autophagy (biological process, GO:0039520)
- O41174: involved in, ISS

symbiont-mediated suppression of host mRNA export from nucleus (biological process, GO:0039522)
- O41174: involved in, ISS

symbiont-mediated suppression of host translation initiation (biological process, GO:0039606)
- O41174: involved in, ISS

ribonucleoside triphosphate phosphatase activity (molecular function, GO:0017111)
- O41174: enables, ISS

host cell cytoplasm (cellular component, GO:0030430)
- O41174: located in, ISS

host cell nucleus (cellular component, GO:0042025)
- O41174: located in, ISS
